Organism: Homo sapiens
Source: Enrichr library DGIdb Drug Targets 2024
Set type: protein targets of a drug or compound
Resource: https://dgidb.org/

Genes (11):
CCK, CYP1A2, CYP2D6, CYP7B1, EHMT2, KCNJ8, LPL, NOS2, NT5E, SLC12A3, SNAP25

Gene list: DIAZOXIDE
